Gene set: PMC9545041-PCMR-35-517-s005.xlsx-WGCNA modules-Up Grey
Species: Homo sapiens
Database: Enrichr library Rummagene signatures
Study: PMC9545041
Set type: gene sets mined from supplementary tables of open-access papers
Resource: https://rummagene.com/

Labelled up (307):
ACAP2, ACCSL, ACTG1, ADGRA3, ADGRG1, ADIPOR1, AFG3L2, AHCYL2, AIFM1, ANKRD27, ANO5, APOC4, APOO, ARFGAP1, ARFGEF2, ARHGAP42, ARPP19, ASRGL1, ATP5F1B, ATP6V1C1, ATP8A1, B4GALT5, BAAT, BCAS3, BLTP2,
BMPR1B, BNIP2, CACNA1H, CARNMT1, CBR4, CCDC43, CDH7, CDK12, CDK4, CDK5RAP2, CDK8, CFAP61, CHD1L, CHMP1B, CHMP2B, CHST9, CILK1, COPA, COX5A, CPA2, CRTAC1, CS, CYCS, CYSLTR2, DCAF8,
DCDC2, DCLK1, DDB1, DDIT4L, DDX25, DHX33, DLAT, DLD, DLGAP1, DMXL2, DNAI3, DNAJA3, DNAJA4, DNAJC13, DRC4, DUSP9, EARS2, EEIG1, EFTUD2, EIF4EBP3, EIF5A2, ELP2, ENPP5, ENTREP1, EPHA5,
ESCO1, EVC, FAHD1, FAM124A, FAM149A, FAM91A1, FBXO9, FSTL5, FXN, G3BP1, GABRA5, GABRB3, GGCT, GLOD4, GOLGA4, GPD1L, GPR157, GPR85, GSTP1, GUF1, HIP1R, HMGXB3, HPDL, HPGD, HSBP1L1,
HSPA4, HTR2B, HTR3B, IGDCC4, IMPA1, INTS3, IP6K3, IPO13, IQGAP1, ISG20, ITLN1, ITLN2, KCNG3, KCNIP3, KCNJ13, KCNQ4, KCP, KPNA1, L3MBTL4, LARP4, LARS2, LDB3, LHFPL1, LIAS, LIG3,
LRRC58, LRRC8B, MACIR, MAP2K6, MAP4K3, MAP7D2, MAPK4, MAT1A, MCCC1, MCF2, METTL1, MGAT5B, MLX, MOCOS, MORC1, MPPED2, MRPS30, MTCH2, MTERF1, MTHFS, MTRR, MTURN, MYO16, NAP1L4, NAT8,
NAT8B, NDUFA5, NDUFA8, NDUFS2, NEDD4L, NEFH, NIN, NMT1, NPC1, NPM2, NRTN, NUFIP2, OLFM1, OMG, ONECUT2, OPHN1, PBRM1, PCCB, PCSK9, PDE3A, PDHA1, PEX1, PGBD5, PIGX, PIP4K2B,
PIP4K2C, PISD, PITRM1, PKD1L1, PKLR, PLAAT1, PLCL1, PMPCB, POGK, POLDIP2, POLR1A, POLR3G, POM121, POM121B, POM121C, PPARGC1A, PPARGC1B, PPY, PRCD, PRKG2, PRODH, PROM1, PRP4K, PRRT4, PRUNE2,
PSCA, PSMA7, PSMD11, PSME3, PTCD1, PTP4A1, PTPN1, PUS7, PYGL, QTRT2, RAB29, RAB5C, RABEP1, RAN, RASD2, RASEF, RASSF2, RBAK, RBM28, RBPMS2, RDH13, RDH8, RETREG3, RIMS4, RINT1,
RIOX2, RIPOR2, RMND5A, RNF114, RNF14, RNF19A, RNF4, RNLS, RNMT, RPP25, RXYLT1, SCML4, SDHAF3, SERPINB9, SESN1, SESTD1, SHANK3, SLC16A10, SLC24A4, SLC25A13, SLC25A32, SLC25A44, SLC25A5, SLC35B4, SLC39A6,
SLC44A3, SLC5A10, SMCR8, SMG5, SNAP23, SNCB, SPACA3, SRPK2, SS18L1, ST8SIA6, STK38L, STOX2, STRADB, STX18, SULT1C2, SUPT5H, SUPT6H, SYNE2, SYT14, TCFL5, TEX15, TFRC, TMEM138, TMEM161B, TMEM33,
TMEM38B, TNFAIP3, TNS1, TOB1, TOMM40L, TOMM7, TP53RK, TRPM7, TSFM, TTC39A, UBB, UBE3A, UCKL1, USP8, VAV3, VDAC1, VMA12, VPS11, VPS8, WIPF3, WIPI1, WNK2, WWP1, YTHDF1, YTHDF3,
ZCCHC9, ZFAND6, ZFP92, ZNF24, ZNF317, ZNF394, ZNF706
